Organism: Homo sapiens
Source: Alliance of Genome Resources disease annotations
Evidence codes: IAGP association of genotype and phenotype; IDA direct assay; IEA electronic annotation; IEP expression pattern

Associated genes (82):
- ACE (angiotensin I converting enzyme): marker, IEP PMID:17360781
- ADAMTS13 (ADAM metallopeptidase with thrombospondin type 1 motif 13): marker, IEP PMID:12935979
- AGER (advanced glycosylation end-product specific receptor): marker, IEP PMID:18825489
- AGT (angiotensinogen): marker, IEP PMID:17360781
- ANXA5 (annexin A5): implicated, IDA PMID:21124692
- ARPC2 (actin related protein 2/3 complex subunit 2): marker, IEP PMID:17722226
- BANK1 (B cell scaffold protein with ankyrin repeats 1): implicated, IAGP PMID:19815934
- BDNF (brain derived neurotrophic factor): marker, IEP PMID:21085492
- C3 (complement C3): marker, IEP PMID:2803327
- CAV1 (caveolin 1): implicated, IAGP PMID:22402147 | marker, IEP PMID:18759267
- CCL2 (C-C motif chemokine ligand 2): marker, IEP PMID:21285114; IEP PMID:19615053; IEP PMID:21049277
- CCL20 (C-C motif chemokine ligand 20): marker, IEP PMID:21742595
- CCL3 (C-C motif chemokine ligand 3): marker, IEP PMID:21285114
- CCL4 (C-C motif chemokine ligand 4): marker, IEP PMID:21285114
- CCR6 (C-C motif chemokine receptor 6): marker, IEP PMID:21742595
- CD86 (CD86 molecule): implicated, IAGP PMID:16790753
- CFB (complement factor B): marker, IEP PMID:2803327
- CHI3L1 (chitinase 3 like 1): marker, IEP PMID:16195162
- CLU (clusterin): marker, IEP PMID:22350181
- COL1A1 (collagen type I alpha 1 chain): marker, IEP PMID:1697606
- COL3A1 (collagen type III alpha 1 chain): implicated via orthology, IEA based on Col3a1 (Mmu)
- CP (ceruloplasmin): marker, IEP PMID:32630589
- CSF1 (colony stimulating factor 1): marker via orthology, IEA based on Csf1 (Rno)
- CX3CL1 (C-X3-C motif chemokine ligand 1): marker, IEP PMID:15608300
- CX3CR1 (C-X3-C motif chemokine receptor 1): marker, IEP PMID:15608300 | implicated, IAGP PMID:16584113
- CXCL10 (C-X-C motif chemokine ligand 10): marker, IEP PMID:21303517; IEP PMID:21049277
- CXCL16 (C-X-C motif chemokine ligand 16): marker, IEP PMID:21303517
- CXCL9 (C-X-C motif chemokine ligand 9): marker, IEP PMID:21049277; IEP PMID:21303517
- CXCR3 (C-X-C motif chemokine receptor 3): marker, IEP PMID:21303517
- CXCR6 (C-X-C motif chemokine receptor 6): marker, IEP PMID:21303517
- EDN1 (endothelin 1): marker, IEP PMID:7653485
- ELN (elastin): implicated, IDA PMID:22563211
- ESR1 (estrogen receptor 1): implicated, IAGP PMID:19032828
- F11R (F11 receptor): marker, IEP PMID:19153103
- F2 (coagulation factor II, thrombin): marker, IEP PMID:9374919
- FBN1 (fibrillin 1): implicated, IDA PMID:10395706; IAGP PMID:12384286 | implicated via orthology, IEA based on Fbn1 (Mmu)
- FLI1 (Fli-1 proto-oncogene, ETS transcription factor): implicated via orthology, IEA based on Fli1 (Mmu)
- FLT4 (fms related receptor tyrosine kinase 4): marker, IEP PMID:21865112
- FOSL2 (FOS like 2, AP-1 transcription factor subunit): implicated via orthology, IEA based on Fosl2 (Mmu)
- GPX3 (glutathione peroxidase 3): marker, IEP PMID:32630589
- GSTM1 (glutathione S-transferase mu 1): implicated, IAGP PMID:15135176
- HGF (hepatocyte growth factor): implicated, IDA PMID:17049072 | marker, IEP PMID:22286923; IEP PMID:24387171
- HLA-DQA1 (major histocompatibility complex, class II, DQ alpha 1): implicated, IAGP PMID:11014350
- HMGB1 (high mobility group box 1): marker, IEP PMID:18825489
- HNRNPL (heterogeneous nuclear ribonucleoprotein L): implicated, IDA PMID:21569507
- ICAM1 (intercellular adhesion molecule 1): marker, IEP PMID:18759276; IEP PMID:1371389; IEP PMID:8099861
- IFNG (interferon gamma): implicated, IDA PMID:1418004
- IGFBP3 (insulin like growth factor binding protein 3): marker, IEP PMID:19004037
- IL13 (interleukin 13): marker, IEP PMID:9034992
- IL17A (interleukin 17A): marker, IEP PMID:23335253
- IL1B (interleukin 1 beta): implicated, IAGP PMID:17444587
- IL1R1 (interleukin 1 receptor type 1): implicated, IDA PMID:1375465
- IL2 (interleukin 2): marker, IEP PMID:2213757
- IL23R (interleukin 23 receptor): implicated, IAGP PMID:19918037
- IL27 (interleukin 27): marker, IEP PMID:20705635
- IL27RA (interleukin 27 receptor subunit alpha): marker, IEP PMID:20705635
- IL4 (interleukin 4): marker, IEP PMID:9034992; IEP PMID:10473513
- IL6 (interleukin 6): marker, IEP PMID:23406616
- JAM3 (junctional adhesion molecule 3): marker, IEP PMID:19439502; IEP PMID:23001478
- KDR (kinase insert domain receptor): marker, IEP PMID:21865112; IEP PMID:22271757
- LTA (lymphotoxin alpha): implicated, IAGP PMID:10600011
- MMP1 (matrix metallopeptidase 1): marker, IEP PMID:12051403; IEP PMID:22286923
- MMP3 (matrix metallopeptidase 3): implicated, IDA PMID:15498049 | marker, IEP PMID:12051403
- MMP9 (matrix metallopeptidase 9): implicated, IDA PMID:15642145
- MUC1 (mucin 1, cell surface associated): marker, IEP PMID:19286849
- NAT2 (N-acetyltransferase 2): implicated, IAGP PMID:10599336
- NGF (nerve growth factor): marker, IEP PMID:21085492
- NOTCH4 (notch receptor 4): implicated, IAGP PMID:21779181
- PECAM1 (platelet and endothelial cell adhesion molecule 1): marker, IEP PMID:20228226
- PF4 (platelet factor 4): marker, IEP PMID:34556381
- PTGS2 (prostaglandin-endoperoxide synthase 2): marker, IEP PMID:21979415
- PTPN22 (protein tyrosine phosphatase non-receptor type 22): implicated, IAGP PMID:21131644
- RBP4 (retinol binding protein 4): marker, IEP PMID:22211766
- SELENOP (selenoprotein P): marker, IEP PMID:32630589
- SERPINE1 (serpin family E member 1): marker, IEP PMID:26414805
- SERPINF2 (serpin family F member 2): marker, IEP PMID:12595617
- SLC11A1 (solute carrier family 11 member 1): implicated, IAGP PMID:17876529
- STAT4 (signal transducer and activator of transcription 4): implicated, IAGP PMID:19644887; IAGP PMID:19950257
- TGFBR1 (transforming growth factor beta receptor 1): implicated via orthology, IEA based on Tgfbr1 (Mmu)
- TSLP (thymic stromal lymphopoietin): marker, IEP PMID:23413283
- VEGFA (vascular endothelial growth factor A): marker, IEP PMID:16426919; IEP PMID:21636803; IEP PMID:24387171; 1 more
- VWF (von Willebrand factor): marker, IEP PMID:22596213

Shown not to apply (5):
- ESR2 (estrogen receptor 2): not implicated, IAGP PMID:19032828
- IL13 : not implicated, IAGP PMID:22045834
- IL13RA1 (interleukin 13 receptor subunit alpha 1): not implicated, IAGP PMID:22045834
- IL23R : not implicated, IAGP PMID:18713787
- PTPN22 : not implicated, IAGP PMID:16464986

Further genes annotated to more specific terms (16):
- CTSS (cathepsin S)
- CENPC (centromere protein C)
- CXCL5 (C-X-C motif chemokine ligand 5)
- JAK2 (Janus kinase 2)
- FCGR2A (Fc gamma receptor IIa)
- PGF (placental growth factor)
- IRAK1 (interleukin 1 receptor associated kinase 1)
- TAP2 (transporter 2, ATP binding cassette subfamily B member)
- TAP1 (transporter 1, ATP binding cassette subfamily B member)
- ADIPOQ (adiponectin, C1Q and collagen domain containing)
- TLR2 (toll like receptor 2)
- TOP2A (DNA topoisomerase II alpha)
- WRN (WRN RecQ like helicase)
- IL10 (interleukin 10)
- IL25 (interleukin 25)
- IL17F (interleukin 17F)

Disease: systemic scleroderma
A scleroderma that is characterized by fibrosis (or hardening) of the skin and major organs, as well as vascular alterations, and autoantibodies.
Identifier: DOID:418
Synonyms: progressive scleroderma; progressive systemic sclerosis; scleroderma syndrome; systemic sclerosis
Parent terms: is a scleroderma
Child terms with annotated genes: limited scleroderma (10); diffuse scleroderma (21)
